Phenotype: Broad face
Species: Homo sapiens
Database: Human Phenotype Ontology gene annotations
Description: Bizygomatic (upper face) and bigonial (lower face) width greater than 2 standard deviations above the mean (objective); or an apparent increase in the width of the face (subjective).
Identifier: HP:0000283
Synonyms: Broad facies; Horizontal excess of face; Horizontal hyperplasia of face; Increased breadth of face; Increased horizontal dimension of face; Increased transverse dimension of face
Parent terms: is a Large face

Genes with this phenotype in their diseases (21):
- ADNP (activity dependent neuroprotector homeobox): ADNP-related multiple congenital anomalies - intellectual disability - autism spectrum disorder (OMIM:615873, 1/10)
- AGA (aspartylglucosaminidase): aspartylglucosaminuria (OMIM:208400)
- BRAT1 (BRCA1 associated ATM activator 1): neurodevelopmental disorder with cerebellar atrophy and with or without seizures (OMIM:618056)
- DDR2 (discoidin domain receptor tyrosine kinase 2): spondyloepimetaphyseal dysplasia-short limb-abnormal calcification syndrome (OMIM:271665, 13/20)
- DNM1 (dynamin 1): developmental and epileptic encephalopathy, 31B (OMIM:620352, 1/2)
- FASTKD5 (FASTK mitochondrial RNA regulator 5): (OMIM:621431, 1/3)
- FLNA (filamin A): otopalatodigital syndrome type 2 (OMIM:304120)
- FLNB (filamin B): spondylocarpotarsal synostosis syndrome (OMIM:272460)
- HDAC4 (histone deacetylase 4): 2q37 microdeletion syndrome (OMIM:600430, 7/7)
- IDUA (alpha-L-iduronidase): Scheie syndrome (OMIM:607016)
- KDM6B (lysine demethylase 6B): neurodevelopmental disorder with coarse facies and mild distal skeletal abnormalities (OMIM:618505, 1/1)
- LRRC7 (leucine rich repeat containing 7): autosomal dominant intellectual developmental disorder 77 (OMIM:621415, 1/1)
- NFIA (nuclear factor I A): brain malformations with or without urinary tract defects (OMIM:613735)
- PDE4D (phosphodiesterase 4D): PDE4D haploinsufficiency syndrome (ORPHA:439822, occasional)
- PTCH1 (patched 1): holoprosencephaly 7 (OMIM:610828); basal cell nevus syndrome 1 (OMIM:109400)
- RAI1 (retinoic acid induced 1): Smith-Magenis syndrome (OMIM:182290, 7/12)
- SNX14 (sorting nexin 14): autosomal recessive spinocerebellar ataxia 20 (OMIM:616354)
- TBL1XR1 (TBL1X/Y related 1): Pierpont syndrome (OMIM:602342)
- TGFB3 (transforming growth factor beta 3): Rienhoff syndrome (OMIM:615582, 1/1)
- UBE2A (ubiquitin conjugating enzyme E2 A): intellectual developmental disorder, X-linked, syndromic, Nascimento type (OMIM:300860, 2/3)
- ZNF711 (ZFX family zinc finger ZNF711): intellectual developmental disorder, X-linked 97 (OMIM:300803, 6/11)
